# abnormal neuron polarity

Organism: Rattus norvegicus
Source: Rat Genome Database, Mammalian Phenotype annotations

any anomaly in the normal orientation or arrangement of the axon(s) and dendrite(s) in relation to the neuronal cell body

Genes whose perturbation gives this phenotype (1):
- Eml1 (EMAP like 1): PMID:9236234

Identifier: MP:0020581
Synonyms: abnormal axon-dendrite polarity of the neuron
Parent terms: is a abnormal neuron morphology
